Organism: Rattus norvegicus
Source: Rat Genome Database disease ontology annotations
Evidence codes: ISO sequence orthology

Genes annotated directly (1):
- Atp5f1b (ATP synthase F1 subunit beta): ISO from OMIM; ISO from ClinVar PMID:25741868

Disease: HYPERMETABOLISM DUE TO UNCOUPLED MITOCHONDRIAL OXIDATIVE PHOSPHORYLATION 2
A disease characterized by failure to thrive apparent in infancy despite adequate caloric intake. Caused by heterozygous mutation in the ATP5F1B gene on chromosome 12q13.
Identifier: DOID:9000188
Synonyms: HUMOP2
Parent terms: is a mitochondrial metabolism disease
